Organism: Homo sapiens
Source: Human Reference Atlas ASCT+B tables
Organ: peripheral nervous system
References: Baffi (1992) https://doi.org/10.1016/0006-8993(92)90591-V; https://doi.org/10.1016/0006-8993(92)90591-V; Kirch (1995) https://doi.org/10.1016/0006-8993(95)00299-6; https://doi.org/10.1016/0006-8993(95)00299-6

Protein markers (2):
TH DBH

Cell type: superior cervical ganglion TH/DBH neuron, peripheral nervous system
Located in: superior cervical ganglion
